Cell type: Mature Astrocyte, Brain
Species: Homo sapiens
Database: CellMarker 2.0
Cell Ontology: CL:0002627
Papers: Applications of brain organoids in neurodevelopment and neurological diseases. Journal of biomedical science 2021 (PMID 33888112)
Tissue: Brain
Condition: normal

Marker genes (3):
- AGT (angiotensinogen): review (PMID 33888112)
- AQP4 (aquaporin 4): review (PMID 33888112)
- GFAP (glial fibrillary acidic protein): review (PMID 33888112)
